Compounds and their targets, DGIdb
Organism: Homo sapiens

TRemelimumab + MEDI0562: CTLA4 (TTD); TNFRSF4 (TTD)
CADONILIMAB: CTLA4 (antibody, inhibitor; ChEMBL, GuideToPharmacology); PDCD1 (antibody, inhibitor; ChEMBL, GuideToPharmacology); CD274 (JAX-CKB)
NURULIMAB: CTLA4 (antibody; GuideToPharmacology)
ERFONRILIMAB: CTLA4 (inhibitor; ChEMBL); CD274 (inhibitor; ChEMBL, JAX-CKB)
QUAVONLIMAB: CTLA4 (inhibitor; ChEMBL, TTD)
ANTI-CTLA-4 MONOCLONAL ANTIBODY: CTNNB1 (CIViC)
ANTI-PD-L1 MONOCLONAL ANTIBODY: CTNNB1 (CIViC); PBRM1 (CIViC); EGFR (CIViC)
SODIUM 2-PHENOXYBENZOATE: CTNNB1 (DTC)
EOSIN_Y: CTNNB1 (DTC)
FLUORESCEIN SODIUM: CTNNB1 (DTC)
SAM68 MODULATOR CWP232291: CTNNB1 (JAX-CKB)
BC21: CTNNB1 (JAX-CKB)
PMED-1: CTNNB1 (JAX-CKB)
Mps-BAY2b: CTNNB1 (JAX-CKB)
NTRC 0066-0: CTNNB1 (JAX-CKB)
NVP-TNKS656: CTNNB1 (JAX-CKB); APC (JAX-CKB)
BAY1217389: CTNNB1 (JAX-CKB); TTK (inhibitor; ChEMBL, GuideToPharmacology)
MPI-0479605: CTNNB1 (JAX-CKB); TTK (inhibitor; GuideToPharmacology); TP53 (JAX-CKB)
RECOMBINANT HUMAN ENDOSTATIN: CTNNB1 (TTD)
C 82: CTNNB1 (TTD); CREBBP (TTD)
CEQ508: CTNNB1 (TTD, TdgClinicalTrial)
PRI-724: CTNNB1 (inhibitor; ChEMBL); CREBBP (inhibitor; ChEMBL, TTD)
ACETYLDIGOXIN: CTNNBL1 (TTD)
CYCLOPENTENYL CYTOSINE: CTPS1 (TTD)
COMPOUND 27 [PMID: 36449304]: CTPS2 (inhibitor; GuideToPharmacology); CTPS1 (inhibitor; GuideToPharmacology)
AC1LCOK0: CTRC (TTD)
Z223457004: CTRC (TTD)
STK296197: CTRC (TTD)
Z90308237: CTRC (TTD)
COMPOUND 20 [PMID: 12372533]: CTRC (inhibitor; GuideToPharmacology)
SAR164653: CTSA (TTD)
EXAMPLE 166  [WO2014154727]: CTSA (inhibitor; GuideToPharmacology)
COMPOUND 8A [PMID: 22861813]: CTSA (inhibitor; GuideToPharmacology)
PMID27998201-Compound-22: CTSB (TTD)
PMID27998201-Compound-13: CTSB (TTD)
PMID27998201-Compound-11: CTSB (TTD)
PMID27998201-Compound-2: CTSB (TTD)
Dimethoxybenzylidene-2-thio-imidazole-4-one derivative 1: CTSB (TTD)
PMID27998201-Compound-24: CTSB (TTD)
PMID27998201-Compound-17: CTSB (TTD); CTSL (TTD); CTSS (TTD)
